Pain, Migratory
Homo sapiens, DisGeNET, all sources

UMLS: C0751407
Class: Sign or Symptom

Score 0.3 or more (49):
ADM, AKT1, ALB, AQP1, AVP, BDKRB1, BDKRB2, CACNA2D1, CNR1, COMT, CRH, CSF2, CSF3, DRD2, EDN1, GCH1, GRIN1, HCRT, HGF, NRG1, HOXD1, HRH1, HTR1A, HTR7, IFNA2,
IL1RN, IL2, KNG1, NPPA, NPPB, NPR1, NTSR1, OPRK1, OXT, PDYN, PENK, PNOC, POMC, SLC9A1, TAC1, TNF, TRH, VIP, TRPV1, TRPA1, HTR3B, PROKR1, PLCB1, DISC1

Score 0.1 to 0.3 (1):
ABCB1
